# lateral orbital gyrus, left

Organism: Homo sapiens
Source: Harmonizome dataset Allen Brain Atlas Adult Human Brain Tissue Gene Expression Profiles
Set type: tissue
Association: gene-tissue associations by differential expression of gene across tissues
Measurement: gene expression by microarray

High expression (40):
- POM121L8P (POM121 transmembrane nucleoporin like 8, pseudogene)
- PTH2R (parathyroid hormone 2 receptor)
- SP8 (Sp8 transcription factor)
- SEC16B (SEC16 homolog B, endoplasmic reticulum export factor)
- CLDN20 (claudin 20)
- PIP4K2C (phosphatidylinositol-5-phosphate 4-kinase type 2 gamma)
- BHMT (betaine--homocysteine S-methyltransferase)
- TRAM2 (translocation associated membrane protein 2)
- CNTNAP2 (contactin associated protein 2)
- IER5 (immediate early response 5)
- MYSM1 (Myb like, SWIRM and MPN domains 1)
- DOCK3 (dedicator of cytokinesis 3)
- ZNF25 (zinc finger protein 25)
- FLJ32790
- GPD1L (glycerol-3-phosphate dehydrogenase 1 like)
- FAM234B (family with sequence similarity 234 member B)
- PRPF19 (pre-mRNA processing factor 19)
- BMP8A (bone morphogenetic protein 8a)
- NLRP2 (NLR family pyrin domain containing 2)
- CPNE8 (copine 8)
- JMY (junction mediating and regulatory protein, p53 cofactor)
- HLF (HLF transcription factor, PAR bZIP family member)
- VPS13D (vacuolar protein sorting 13 homolog D)
- SYCE1 (synaptonemal complex central element protein 1)
- TNFSF13B (TNF superfamily member 13b)
- CBX7 (chromobox 7)
- MCCC1 (methylcrotonyl-CoA carboxylase subunit 1)
- PLN (phospholamban)
- LYRM7 (LYR motif containing 7)
- BAG4 (BAG cochaperone 4)
- SLC24A4 (solute carrier family 24 member 4)
- CLTC (clathrin heavy chain)
- TEX29 (testis expressed 29)
- ZSCAN12 (zinc finger and SCAN domain containing 12)
- XIST (X inactive specific transcript)
- ENSAP3 (endosulfine alpha pseudogene 3)
- DCK (deoxycytidine kinase)
- NEDD9 (neural precursor cell expressed, developmentally down-regulated 9)
- PPP1R21 (protein phosphatase 1 regulatory subunit 21)
- LRATD1 (LRAT domain containing 1)

Low expression (266):
PGK2, TXLNGY, KRT6C, MCM3, NR0B2, CA12, BTNL10P, PLD4, ARVP6125, PLCD1, BTBD17, PHKA2, UNKL, KRT34, SOX15, MASP1, SPIC, PROX2, OR2A5, VMAC, DEFB130A, ALKBH7, CSMD2, EDDM3A, IRX5,
HCAR3, SMAD5-AS1, TEKTL1, GPR39, TMPRSS3, LRP1, GLYCTK, SLC16A3, NPFFR1, GABRR1, CISH, BTNL8, SFRP5, CCDC134, ANO8, TTLL10, LMNTD2, POU4F1, RNF212, SLC17A3, DHTKD1, ADAM15, GLI4, PROSER2, RPS26P11,
TTR, OR10Q1, CPZ, ACP6, XIRP2, ZC3H3, ZBTB42, DCXR, NOP14-AS1, YIF1B, POLR2J, PITX2, FXYD1, PTPN6, PSME1, PCYT1A, G6PC3, NANP, APOE, PYGM, PALD1, FYB2, RNU12-2P, TRAF3IP2, VPS18,
LOC730183, ZDHHC1, OR4C12, SLC26A5, UCMA, ARHGAP30, FKBP15, LOC100130256, MAN2B1, FGFR4, CWC15, ZNF718, PHF7, LINC02875, TMEM43, RUFY1, FLT3LG, C5orf46, IGFBPL1, PLXNB1, TMEM184A, LRP5, TTTY10, HDHD5-AS1, DCAF4L2,
CLCNKB, KDM5D, MLPH, WASHC2A, DNM1P46, FAM201B, DDX3Y, MSTN, MMP11, ANKRD65, ARIH2OS, ICAM3, BMP1, LGALS4, KRTAP4-5, CORO1B, SOS1, AKT1S1, OPLAH, GALR2, KCNE5, LGALS13, FTSJ3, C1QTNF8, CASKIN2,
RFPL4A, SLC19A1, TYMP, DNAI1, GABRQ, VRTN, CACNG5, NRK, NRN1L, RUVBL1, GDF2, NUSAP1, ERLIN2, EPHX1, IL4I1, SZRD1, PLD2, FERMT3, AQP5, OR4P4, SDR39U1, YIF1A, TCF7L1, AKR1B10, LRRC37A6P,
KRTAP12-4, TBC1D17, ATP1B2, HOXA2, SOCS3, TCN1, FAM167A-AS1, DBX1, H1-2, LOC100240735, GIGYF2, SLC52A2, FBXL21P, SAMD11, TRIM21, P4HA3, DUX4L3, PRMT6, LPAR4, XKR8, OR1L4, PPP2R3B, ELOB, HAND1, CD99,
BANF1, LAMB2, RBM42, NCKAP1L, ANKEF1, LYL1, LINC01588, SAMD3, AJUBA, NLGN4Y, OR52E8, UTY, MMP25, CLEC11A, KCTD11, TFAP2A, KRTAP10-7, CELA1, CSKMT, SCAMP4, LINC01548, SIRAL2, ATXN3L, MLC1, LTB4R2,
HSBP1L1, WHRN, LOC401176, MNX1, SCNN1G, C16orf90, PRDM10-DT, CDR1, GSTP1, CCNB2, UBD, ARHGEF19, ZNF610, RABEP2, TRIM61, WWOX, LMOD2, TAF1, AK1, HMX1, LYZL6, AGT, ARPIN, DMBX1, AMIGO3,
ACTRT1, ZBTB5, PRR5-ARHGAP8, POFUT1, TFCP2L1, MCCD1, SMO, FGFBP1, LINC02078, NFATC2, SASH3, ABCC6, MYBPH, CEACAM22P, SDC2, SCT, TRIL, EBF3, NCF1C, GSDMD, TMC5, BRF1, LOC646719, PPP1R18, TULP2,
SNX20, MAGEA5P, NRL, F5, FPGT, FRAT2, SPDYA, EFNA2, LRRC8E, CT45A6, DNAJC3, NEBL, GKN1, PTPN23, ZNF843, F2RL3
